GO term: flotillin complex
Species: Danio rerio
Database: Gene Ontology annotations
Description: A protein complex that contains flotillin-1 and flotillin-2, and may contain associated proteins. Flotillins associate into membrane microdomains resembling caveolae.
Identifier: GO:0016600
Parent terms: is a plasma membrane protein complex; part of caveola
Aspect: cellular component
Evidence codes: IBA biological aspect of ancestor

Genes annotated directly (2):
- flot1a (flotillin 1a): part of, IBA
- flot2a (flotillin 2a): part of, IBA
